# Periplasmic space

Organism: Homo sapiens
Source: Enrichr library Jensen COMPARTMENTS
Set type: proteins located in a subcellular compartment
Resource: http://compartments.jensenlab.org/

Genes (487):
AARS1 ABCB5 ABCG4 ACAA1 ACP3 ACSF3 ADH5 ADSL AFF1 AGL AGPS AK3 AK4 ALB ALDH5A1 ALG12 ALG8 ALLC ALPI ALPL ALPP AMIGO2 ANG ANKRD42 ANPEP
ANXA6 APEH APEX1 APEX2 APOD ARG2 ARHGEF3 ARID4B ARL5A ARMC8 ARPP21 ARSB ARSD ARSF ARSG ART1 ART5 ARX ASPN ASXL3 ASZ1 ATP11A ATP12A ATP4A ATP6V1D
ATXN2L BAG6 BRSK1 BRSK2 CA1 CA2 CA3 CA4 CA5A CA6 CA7 CACNA1A CAMP CCL26 CCL7 CCL8 CCNH CD151 CD1A CD1B CD1C CD248 CD4 CD79A CDIPT
CDKN3 CDR1 CDR2 CDSN CDV3 CHCHD4 CHIA CHIT1 CLC CLP1 CLPP CLYBL CNR1 CNTN5 COPA COPB1 COPG1 COPRS COPZ1 COX11 CPS1 CRIP3 CRYGD CRYZ CSF2
CSN2 CSPP1 CST1 CST2 CST4 CTNNBL1 CTPS1 CTRL CTSA CTSC CTTNBP2 CYB5A CYC1 CYCS CYP21A2 CYP27A1 DCT DCTD DECR1 DEGS1 DHX40 DIPK2A DLD DMXL1 DNPH1
DPP7 DSE DSPP DTX1 DUSP5 DUSP8 EDA EEF1A1 EIF3K ELANE ELF3 EMC3 EMD EME1 EME2 ENDOU ENPEP EPHA2 EPYC EREG ESCO2 ESX1 ETV7 F10 F2
FAHD1 FAS-AS1 FCGBP FCRL2 FES FKBP10 FKBP11 FKBP14 FKBP2 FKBP3 FKBP8 FKBP9 FLII FNTA GALE GALK1 GALM GAPDH GBP1 GBP2 GBP4 GCDH GDE1 GDPD2 GDPD4
GDPD5 GFER GFM2 GGT1 GGT2P GID4 GIMAP5 GLDN GLRX GLUL GMDS GNAS GOLPH3 GOLT1B GP5 GPD1 GPI GRID2 GRM1 GRPEL1 GSR GTPBP1 GYPA GZMM HAMP
HCCAT5 HDX HELB HLA-G HM13 HMCES HMGA2 HMSD HPR HSPD1 HSPE1 HTN3 HTRA1 HTRA2 HTRA4 HYDIN IGF1 IGSF6 IL2 IL31RA IL4I1 IMMT INS INTS13 IPMK
ITGA2 JMJD6 JTB KCNH1 KDM5D KLK11 KLK4 KLK7 KLKB1 LALBA LAMC3 LAP3 LARS2 LCN1 LEP LHFPL5 LIF LIN9 LLGL1 LNPEP LOXL1 LPO LPP LRBA LRP5
LTA LTB LYPD4 LYZ MAPK1IP1L MCC MCHR2 MCUB MDH1 MEA1 MECR MGAM MMADHC MON2 MOXD1 MRPL36 MRS2 MSRA MSRB1 MSX1 MT-CYB MT-TA MTR MUC1 MXI1
MYBL1 MYBPH MYC MYOM2 NAALADL1 NAGA NAGS NANP NAPG NCOR2 NDUFB5 NEGR1 NEU1 NKRF NOC2L NOCT NPB NRBF2 NSG2 NT5DC3 NT5M NTAN1 NUCB1 OAF OGFOD1
OIT3 OMA1 OPN1SW OPRD1 OSGEP OTOR OXA1L P4HB PAPOLG PAQR7 PARP1 PCDH8 PCYT1A PDCD11 PDE12 PDXP PGAP1 PGRMC2 PIGP PKN1 PLAT PLG PLP1 PNLIP POLL
POTED POU3F1 PPA1 PPA2 PPAN PPIC PPID PPP1R14A PPP1R8 PPRC1 PRB1 PRCC PRDM10 PRDX5 PRDX6 PREP PRF1 PRKAR1A PRLR PRR16 PRR22 PRSS1 PRSS3 PRUNE1 PSCA
PSD2 PSG1 PSMD2 PTBP3 PTCHD3 PTGDR PUM1 PURA PYURF R3HCC1L RAB29 RAD51 RAI1 RASD2 RBKS RCAN2 REG3A REXO1L1P RHO RIBC2 RIDA RIT1 RPA1 RPGR RPL10
RPL31 RPL38 RPS19BP1 RUMY1 S100A8 SAA4 SACK1H SALL2 SAMHD1 SAMM50 SARS1 SARS2 SCIN SCO1 SCT SDHA SECISBP2 SEL1L SERINC1 SERINC5 SERPINB3 SERPINB9 SFTPA1 SFTPA2 SFTPB
SIRPA SLC25A46 SLC26A3 SLC26A5 SLC41A1 SLC45A2 SLC51A SMDT1 SMOX SNHG32 SNORD78 SNORD79 SNRPA SOX21 SOX3 SOX6 SP7 SPANXA1 SPI1 SPINK1 SRPX2 SRSF10 ST8SIA2 STC1 STH
STRADB STS STT3A STX1A STX1B STX2 TAAR1 TAAR2 TAFAZZIN TALDO1 TAP2 TARBP1 TCF20 TCOF1 TCTA TDG TEAD2 TEP1 TF TFF3 TFPI TGM5 TJAP1 TLE1 TLK1
TMPRSS15 TNFRSF11B TNFRSF8 TNN TOX TPI1 TRA-TGC7 TREH TRI-AAT9 TRIM31 TRIM54 TRW-CCA7 TSHZ1 TSPAN16 TSPO TTR TUBB4A TUSC2 TWIST1 TXN TXNRD3 UBR5 UGDH UPRT VDAC1
VIPR1 VKORC1 VPS26C WDR7 WDTC1 WNK1 XK XYLB YME1L1 ZC3HAV1 ZFYVE9 ZNF644
